Gene set: psti
Species: Homo sapiens
Database: Harmonizome dataset GeneRIF Biological Term Annotations
Set type: biological term
Association: gene-biological term associations from literature-supported statements describing functions of genes
Measurement: association by literature curation

Genes (9):
APOA1, APOA4, APOC3, BPI, CFTR, CYP2E1, INS, PRSS1, SPINK1
